GO term: long-chain fatty-acyl-CoA metabolic process
Species: Mus musculus
Database: Gene Ontology annotations
Description: The chemical reactions and pathways involving long-chain fatty-acyl-CoAs, any derivative of coenzyme A in which the sulfhydryl group is in a thioester linkage with a long-chain fatty-acyl group. A long-chain fatty acid has an aliphatic tail containing 13 to 22 carbons.
Identifier: GO:0035336
Synonyms: long-chain fatty acyl CoA metabolic process; long-chain fatty acyl-CoA metabolism
Parent terms: is a fatty-acyl-CoA metabolic process
Child terms with annotated genes: long-chain fatty-acyl-CoA biosynthetic process (10); long-chain fatty-acyl-CoA catabolic process (2)
Aspect: biological process
Evidence codes: IBA biological aspect of ancestor; IDA direct assay; IEA electronic annotation; IMP mutant phenotype; ISO sequence orthology; ISS sequence or structural similarity

Genes annotated directly (7):
- Far2 (fatty acyl CoA reductase 2): involved in, IBA; IEA; ISO
- Them5 (thioesterase superfamily member 5): involved in, IMP PMID:22586271; ISS; IBA; IEA; 1 more
- Dgat2 (diacylglycerol O-acyltransferase 2): involved in, IDA PMID:11481335; IEA; ISO
- Acsl4 (acyl-CoA synthetase long-chain family member 4): involved in, IBA
- Far1 (fatty acyl CoA reductase 1): involved in, IBA; IEA; ISO
- Acsl3 (acyl-CoA synthetase long-chain family member 3): involved in, IBA
- Dgat1 (diacylglycerol O-acyltransferase 1): involved in, IDA PMID:11481335

Further genes annotated to more specific terms (11):
Elovl1, Acot2, Acsl6, Acsl5, Elovl3, Elovl6, Elovl4, Acot7, Elovl5, Acsl1, Elovl7
